Organism: Homo sapiens
Source: Harmonizome dataset GeneRIF Biological Term Annotations
Set type: biological term
Association: gene-biological term associations from literature-supported statements describing functions of genes
Measurement: association by literature curation

Genes (100):
- IRF1 (interferon regulatory factor 1)
- BMP6 (bone morphogenetic protein 6)
- BCL2L1 (BCL2 like 1)
- SDC3 (syndecan 3)
- HSPA5 (heat shock protein family A (Hsp70) member 5)
- CD163 (CD163 molecule)
- SAA@
- CASP10 (caspase 10)
- MS4A1 (membrane spanning 4-domains A1)
- CCL5 (C-C motif chemokine ligand 5)
- EGFR (epidermal growth factor receptor)
- CCR5 (C-C motif chemokine receptor 5)
- CXCL12 (C-X-C motif chemokine ligand 12)
- CD209 (CD209 molecule)
- PGF (placental growth factor)
- MIF (macrophage migration inhibitory factor)
- BIRC5 (baculoviral IAP repeat containing 5)
- MIR223 (microRNA 223)
- LTB (lymphotoxin beta)
- IKBKE (inhibitor of nuclear factor kappa B kinase subunit epsilon)
- GAB2 (GRB2 associated binding protein 2)
- PDPN (podoplanin)
- CD68 (CD68 molecule)
- CDKN1A (cyclin dependent kinase inhibitor 1A)
- CXCL10 (C-X-C motif chemokine ligand 10)
- FOXP3 (forkhead box P3)
- TIRAP (TIR domain containing adaptor protein)
- IL12A (interleukin 12A)
- IL10 (interleukin 10)
- CHGA (chromogranin A)
- SHH (sonic hedgehog signaling molecule)
- ICAM3 (intercellular adhesion molecule 3)
- ACKR3 (atypical chemokine receptor 3)
- CCN6 (cellular communication network factor 6)
- BMX (BMX non-receptor tyrosine kinase)
- TNFSF10 (TNF superfamily member 10)
- MMP13 (matrix metallopeptidase 13)
- TNFSF11 (TNF superfamily member 11)
- MMP3 (matrix metallopeptidase 3)
- FSTL1 (follistatin like 1)
- TNFRSF11B (TNF receptor superfamily member 11b)
- CXCL16 (C-X-C motif chemokine ligand 16)
- VCAM1 (vascular cell adhesion molecule 1)
- PLAU (plasminogen activator, urokinase)
- SERPINE1 (serpin family E member 1)
- IL36A (interleukin 36 alpha)
- COL4A1 (collagen type IV alpha 1 chain)
- STAT1 (signal transducer and activator of transcription 1)
- RXFP1 (relaxin family peptide receptor 1)
- IL6 (interleukin 6)
- LST1 (leukocyte specific transcript 1)
- MMP1 (matrix metallopeptidase 1)
- CXCL9 (C-X-C motif chemokine ligand 9)
- VTCN1 (V-set domain containing T cell activation inhibitor 1)
- CCL20 (C-C motif chemokine ligand 20)
- TP53 (tumor protein p53)
- TRPV1 (transient receptor potential cation channel subfamily V member 1)
- TNFRSF8 (TNF receptor superfamily member 8)
- IL17A (interleukin 17A)
- IL23A (interleukin 23 subunit alpha)
- TEK (TEK receptor tyrosine kinase)
- TNFSF14 (TNF superfamily member 14)
- BMP2 (bone morphogenetic protein 2)
- PTH1R (parathyroid hormone 1 receptor)
- RAG2 (recombination activating 2)
- XIAP (X-linked inhibitor of apoptosis)
- IL27 (interleukin 27)
- TNF (tumor necrosis factor)
- TICAM1 (TIR domain containing adaptor molecule 1)
- TNFSF13B (TNF superfamily member 13b)
- CALR (calreticulin)
- CEBPB (CCAAT enhancer binding protein beta)
- NAMPT (nicotinamide phosphoribosyltransferase)
- IFNG (interferon gamma)
- EGR1 (early growth response 1)
- IL33 (interleukin 33)
- TNFRSF11A (TNF receptor superfamily member 11a)
- PTHLH (parathyroid hormone like hormone)
- PTPRC (protein tyrosine phosphatase receptor type C)
- CXCL8 (C-X-C motif chemokine ligand 8)
- ANGPT1 (angiopoietin 1)
- TGFB1 (transforming growth factor beta 1)
- HIF1A (hypoxia inducible factor 1 subunit alpha)
- ALOX15 (arachidonate 15-lipoxygenase)
- IL1B (interleukin 1 beta)
- JAM3 (junctional adhesion molecule 3)
- TNFAIP3 (TNF alpha induced protein 3)
- HSPD1 (heat shock protein family D (Hsp60) member 1)
- CLU (clusterin)
- COL4A2 (collagen type IV alpha 2 chain)
- TNFSF13 (TNF superfamily member 13)
- ACAN (aggrecan)
- ADAMTS4 (ADAM metallopeptidase with thrombospondin type 1 motif 4)
- HOXD9 (homeobox D9)
- RARRES2 (retinoic acid receptor responder 2)
- RAG1 (recombination activating 1)
- ANGPT2 (angiopoietin 2)
- ITIH2 (inter-alpha-trypsin inhibitor heavy chain 2)
- ENO1 (enolase 1)
- NCR3 (natural cytotoxicity triggering receptor 3)

Set: synovium
The inner layer of the connective tissue that seals the joint.. The inner membrane of a joint capsule surrounding a freely movable joint. It is loosely attached to the external fibrous capsule and secretes synovial fluid. (MeSH) (Experimental Factor Ontology, EFO_0001393)
